GO term: thiamine binding
Species: Saccharomyces cerevisiae S288C
Database: Gene Ontology annotations
Description: Binding to thiamine (vitamin B1), a water soluble vitamin present in fresh vegetables and meats, especially liver.
Identifier: GO:0030975
Synonyms: thiamin binding; vitamin B1 binding
Parent terms: is a vitamin binding; is a cation binding; is a alcohol binding; is a heterocyclic compound binding; is a sulfur compound binding
Aspect: molecular function
Evidence codes: IEA electronic annotation

Genes annotated directly (1):
- THI80 (thiamine diphosphokinase): enables, IEA
